GO term: regulation of endosomal vesicle fusion
Species: Mus musculus
Database: Gene Ontology annotations
Description: Any process that modulates the frequency, rate or extent of endosomal vesicle fusion.
Identifier: GO:1905364
Synonyms: regulation of endosome vesicle fusion
Parent terms: is a regulation of vesicle fusion
Regulates: regulates endosomal vesicle fusion
Aspect: biological process
Evidence codes: IMP mutant phenotype

Genes annotated directly (1):
- Sphk1 (sphingosine kinase 1): involved in, IMP PMID:27806293
